Organism: Mus musculus
Source: Enrichr library MGI Mammalian Phenotype Level 4 2024
Set type: genes associated with a phenotype
Resource: http://www.informatics.jax.org/

Genes (9):
- Brca1 (breast cancer 1, early onset)
- Col4a1 (collagen, type IV, alpha 1)
- Ctdnep1 (CTD nuclear envelope phosphatase 1)
- Dad1 (defender against cell death 1)
- Dhx9 (DExH-box helicase 9)
- Lama1 (laminin, alpha 1)
- Lamb1 (laminin B1)
- Mesd (mesoderm development LRP chaperone)
- Tsg101 (tumor susceptibility gene 101)

Gene set: Abnormal Parietal Endoderm Morphology MP:0011187
